# TRIM17

Organism: Homo sapiens
Source: miEAA, miRTarBase mature

microRNAs (11):
- hsa-miR-183-3p
- hsa-miR-204-3p
- hsa-miR-6729-3p
- hsa-miR-4471
- hsa-miR-7159-5p
- hsa-miR-26b-5p
- hsa-miR-3065-5p
- hsa-miR-8059
- hsa-miR-1292-5p
- hsa-miR-4646-5p
- hsa-miR-4786-5p
